IRE1-mediated unfolded protein response (GO:0036498)
Rattus norvegicus, miEAA, GO Annotations indirect mature

microRNAs (2):
- rno-miR-378a-3p
- rno-miR-378a-5p
